microRNA set: AAAGUUA
Species: Homo sapiens
Database: miEAA, miRBase Seed family mature

microRNAs (1):
- hsa-miR-548at-5p
